Organism: Canis lupus familiaris
Source: Gene Ontology annotations
Aspect: biological process
Evidence codes: IBA biological aspect of ancestor; IEA electronic annotation

Genes annotated directly (2):
- ETFRF1 (electron transfer flavoprotein regulatory factor 1): involved in, IBA
- TRAP1 (TNF receptor associated protein 1): involved in, IEA

Further genes annotated to more specific terms (4):
ACTN3 COXFA4L2 MLXIPL PPIF

GO term: negative regulation of cellular respiration
Any process that stops, prevents or reduces the frequency, rate or extent of cellular respiration.
Identifier: GO:1901856
Synonyms: down regulation of cellular respiration; down regulation of oxidative metabolic process; down regulation of oxidative metabolism; down-regulation of cellular respiration; down-regulation of oxidative metabolic process; down-regulation of oxidative metabolism
Parent terms: is a negative regulation of metabolic process; is a regulation of cellular respiration
Regulates: negatively regulates cellular respiration
Child terms with annotated genes: negative regulation of oxidative phosphorylation (5)
